# NFKBIB

Organism: Homo sapiens
Source: miEAA, NPInter mature

microRNAs (8):
- hsa-miR-1229-3p
- hsa-miR-1260a
- hsa-miR-1260b
- hsa-miR-1471
- hsa-miR-197-3p
- hsa-miR-3157-5p
- hsa-miR-4252
- hsa-miR-614
